Organism: Homo sapiens
Source: GenCC gene-disease validity submissions

Genes (15):
- POPDC1 (popeye domain cAMP effector 1): definitive (autosomal recessive, ClinGen) PMID:10882522 PMID:26642364
- SGCD (sarcoglycan delta): definitive (autosomal recessive, ClinGen) PMID:8841194 PMID:8842738; strong (autosomal recessive, PanelApp Australia) PMID:8841194 PMID:9832045
- TRAPPC11 (trafficking protein particle complex subunit 11): definitive (autosomal recessive, ClinGen) PMID:23830518 PMID:26322222
- CAPN3 (calpain 3): definitive (autosomal recessive, ClinGen) PMID:7720071 PMID:9150160
- ANO5 (anoctamin 5): definitive (autosomal recessive, ClinGen) PMID:20096397 PMID:21186264
- HMGCR (3-hydroxy-3-methylglutaryl-CoA reductase): moderate (autosomal recessive, ClinGen) PMID:26381177 PMID:36745799; strong (autosomal recessive, PanelApp Australia) PMID:18354102 PMID:29480216
- TRIM32 (tripartite motif containing 32): definitive (autosomal recessive, ClinGen) PMID:11822024 PMID:15786463
- SGCG (sarcoglycan gamma): definitive (autosomal recessive, ClinGen) PMID:7481775 PMID:8923014; strong (autosomal recessive, PanelApp Australia) PMID:7481775 PMID:8923014
- DYSF (dysferlin): definitive (autosomal recessive, ClinGen) PMID:9731526 PMID:10196375; strong (autosomal recessive, PanelApp Australia) PMID:27602406
- SGCA (sarcoglycan alpha): definitive (autosomal recessive, ClinGen) PMID:7663524 PMID:8069911; strong (autosomal recessive, PanelApp Australia) PMID:9192266 PMID:30007747
- TCAP (titin-cap): definitive (autosomal recessive, ClinGen) PMID:9645487 PMID:9817758
- POGLUT1 (protein O-glucosyltransferase 1): definitive (autosomal recessive, ClinGen) PMID:27807076 PMID:29634421
- SGCB (sarcoglycan beta): definitive (autosomal recessive, ClinGen) PMID:7581448 PMID:7581449; strong (autosomal recessive, PanelApp Australia) PMID:18285821
- JAG2 (jagged canonical Notch ligand 2): moderate (autosomal recessive, ClinGen) PMID:9531541 PMID:20220848
- POPDC3 (popeye domain cAMP effector 3): definitive (autosomal recessive, ClinGen) PMID:10882522 PMID:31610034

Shown not to apply (1):
- LIMS2 (LIM zinc finger domain containing 2): disputed evidence (autosomal recessive, ClinGen) PMID:16317048 PMID:25589244

Disease: autosomal recessive limb-girdle muscular dystrophy
Identifier: MONDO:0015152
